PATZ1 (POZ/BTB and AT hook containing zinc finger 1) (part 1 of 3)
Homo sapiens, GTRD 20.06

Method: at least one ChIP-seq meta-cluster of the factor in the promoter, -1000 to +100 bp from the transcription start site

Bound genes (7490):
ZFPM1 KCTD3 ENSG00000223475 SEMA6A CLPB ZBTB7A ZCCHC4 MIR4519 RC3H1 SOCS7 TMEM181 PCAT19 ENSG00000272921 EML3 HS3ST3B1 ALKBH5 TTC3 C1QL4 GIGYF2 VEZF1 MAF1 POLM LRRC37A3 CPEB1 PIM2
RNF123 GIPC2 TMEM263-DT ARL1 ENSG00000197943 AC091271.1 PRKAA1 DROSHA CCDC88A PIN1 LINC02541 PTPN9 EPHA2 NCBP3 SLC8A2 DDAH2 BRIX1 ENSG00000273345 ZNF217 RREB1 AC068051.1 ZKSCAN3 RCOR1 AL356310.1 SACK1B
LINC01152 EIF2D PROSER1 HOMEZ AUNIP GOLGB1 ATP6V1E2 BRSK1 ENSG00000255236 PHLDA3 KIAA0040 PCDH18 SPESP1 DNAAF19 PGM1 ENSG00000249776 EGR1 TMEM198B NONO TOM1 ENSG00000233871 RETREG3 ZSCAN12 DIS3L-AS1 AC022154.1
CCDC33 ENSG00000255050 DZIP3 RASSF2 FAM124A MAGI2-AS3 FAM133B AC004233.2 BIVM CTNNA1-AS1 HMGA1 CAAP1 ZNF839 BLVRA TTC21B COG6 RAB24 LOC730668 FBXO21 RUNDC3A CKAP5 ENSG00000239523 RPS6KA3 MYNN ZNF823
ANXA9 AGO2 PRPF6 SNORD43 ARHGEF17-AS1 LBH RNF126 C1orf21 SNCB VPS36 GPRC5C ACAT2 TBC1D22A GCN1 ENSG00000267750 DLG4 CTPS1 AC009133.4 YJU2B PPAT SMS ATP8A1 N4BP3 SPATA33 SCAMP1
FAM241B GALNT4 NIPA2 FST AL365295.1 UBOX5 MFHAS1 ENSG00000272259 IRF2BPL SEPTIN7P9 GRAMD1A ZNF526 ENSG00000283269 ENSG00000249572 ENSG00000266969 SKP1 ENSG00000274760 AIF1L CRADD ABCC10 ADGRL2 ZBTB44 ELP1 LEF1-AS1 NR3C1
GARS1 TRABD ZBTB25 AL669970.2 KDM2B PMAIP1 UBQLN4 ENSG00000229931 ENSG00000259348 ZNF329 CCNC ENSG00000267852 ENSG00000272139 FHL1 FNDC3A ING4 SUV39H2 GLT8D1 ENSG00000276496 COCH CDC50A ZNF285 FAXC ENSG00000112541 REXO4
ZNF230 ANKRD18B CEP57 BCL9 ZFHX4-AS1 ENSG00000249898 PRELID1 ZC3H7B KCTD21 DYRK4 FGFRL1 DLG5 LMBR1 WDR59 STOML1 RAB4B MMACHC TMEM145 DOK1 NRIP2 ZNF295-AS1 RBFOX3 RASSF6 IKBKG HOXA3
KANSL1-AS1 PALD1 AHNAK YWHAE ARHGEF11 TAGAP-AS1 GRB10 HCG15 LOC101926907 RGMB-AS1 EIF5A2 GADD45B TXNRD1 MYO10 WDR12 LINC02980 BLTP2 FXYD2 AKAP10 CPAP FOXP4-AS1 C21orf91 ABCC5 MASTL SETBP1
HOXA11-AS NPPB AC002310.2 PJA2 FAM50A TRIR EIF3I POU3F2 HSPA8 AC105020.6 DSP-AS1 NEIL1 AC093503.1 MRPS5 STAG3L5P ZBTB12 HAUS5-DT CERS6 TMEM59 RAB2A SLC4A3 RN7SKP92 TRAM1L1 RRP8 SUGT1P4-STRA6LP
KCNQ2 COPG2 AGTPBP1 MYO19 ADD3 NOS1AP CSNK2B MIR1915HG FMR1 ROCK1 MYO1C EXOC2 ZNF230-DT RNF41 ZNF516-AS1 EIF2A GPCPD1 ENSG00000231991 TUFM SQSTM1 AC104695.4 FSIP2 AC125494.1 NHLRC3 LAMC1
PARPBP RING1 PDE6D AP000936.1 HYKK CDC25C EGFLAM MIR1470 CFL2 SH2D3C ENSG00000267699 GLI1 ENSG00000272562 COL4A1 TPGS1 EHHADH NUSAP1 JUP F3 ENSG00000231160 RCC1 ATP6V1G2 SNORD3J TRPC3 SLC25A29
VPS13B-DT AC147067.1 SLC12A5-AS1 FAM117A LOC124900372 TEDC1 SLC35E1 HSD17B4 LOC101929657 AC008667.4 KITLG RNF138 LYPD5 Z93241.1 PISD AC121761.2 RASAL1 ENSG00000233639 RND2 KAT7 ARHGAP5 EMX1 RPL26L1 NR2F1-AS1 GGA3
AKAP19 USP25 ENSG00000266929 HNRNPF CLTC ARHGEF3 CUL9 MMP16 AL449266.1 ZBTB17 CAPN1-AS1 TMEM268 EMB ATP9B UBE2K STXBP2 PLEKHG4 TCP1 PURB ENSG00000226580 EFNA5 ENSG00000228015 ADAMTS9-AS2 SNRPA DNAJB13
RHOT2 GNG3 CFAP52 ZDHHC9 MED13L SPOUT1 MTA2 TMEM242 AC004803.1 GALNT7 CXADR CIC AL162595.2 SLC43A1 CREB3L1 LUC7L LRIG1 ENSG00000158747 ATG10 RHCE BSN-DT ZFP90 SRFBP1 ENSG00000267662 CRLF1
TRMT10B SYPL1 FTL CRYZL1 CSTPP1 PBX1 HSP90AA1 COX19 WHAMM LIMS2 ENSG00000250900 TNFRSF10C IL5RA ZFYVE26 PRKAA2 UBE2Q1 CLTA C9 LOC100505942 ENSG00000164616 ENSG00000279362 SPEF2 BTBD1 KLF14 RNU4-2
DEPP1 HOXB3 THBS3 JKAMP ZEB2 SNHG11 PACRG ATP1A3 AK1 SNRPA1 SNORA48 METTL8 ENSG00000272822 COQ5 ZNF672 TSKU-AS1 UBE2R2 ENSG00000234323 NUTM2A-AS1 BIRC3 ZNF321P IL5 LMTK3 FBN2 DZIP1
ZSCAN18 SLC39A3 DNAH7 SUZ12 TUT7 DLGAP4 LEPROTL1 LOC105371430 ENSG00000176933 POLR2F-AS1 ZNF155 MEAF6 FAM20B APP-DT RACGAP1 MATCAP2 ABCD3 TBCB CACYBP TIA1 ZNF444 SLC38A2-AS1 ZSCAN16-AS1 AGK-DT TMEM65
MAEA NAA80 DIMT1 FAM149B1 LINC02572 ENSG00000159216 PRDM5 HOXA-AS3 KLHL36 DNAJA2 ADAT2 TPRG1L ATP6V0A1 FHOD1 CFAP46 LARP4B FYCO1 EXTL3 ISLR2 DEPDC1 NRIP1 AL033384.1 TMEM92 SLC2A11 OTUD4
IZUMO4 DTNA FYN PPP1R16A SRPRA IFT88 SLC4A7 ENSG00000264920 COG5 UBE2E1 CHCHD3 AL139384.2 AKT2 KLHDC10 FTCDNL1 SCYL2 TSPAN31 B3GAT2 RNASE4 KREMEN2 RTL8A ZC3H6 SPINT2 LOC100130612 GDNF
KDELR1 RAP1GAP2 SETMAR FAM168A CEP57L1 INTS12 PIK3CD-AS2 DAB2IP MBOAT7 INF2 AL158211.3 H2AZ2-DT PARP4 RNF39 SSTR5 EIF4EBP2 DSP LOC124903852 KATNB1 ESAM NAA40 FOXO3 ACVR1B NPL NOG
NUP107 SNAI3-AS1 ENSG00000228624 BCAP29 ENSG00000270344 PTK6 ERH CNOT8 FEZF1 LRRC4B KPNA3 CLEC16A SYNDIG1 ERCC1 PLEKHG5 ORMDL1 TGILR EFHD2 LINC01686 MYO1A ARHGEF17 YWHAQ ZNF226 PIGC CNOT1
CHD2 UNC80 SLC1A3 H3-3A ENSG00000278404 ADAM11 ARL6IP6 POLR2I NPLOC4 KIAA0319 DEDD2 ZNF436-AS1 IZUMO1 SLC39A11 DCLRE1A RANBP17 SNRNP70 ENSG00000250620 NDUFA7 THSD4 UPF3A DICER1-AS1 MIPEPP3 LHX6 TTBK2
SNU13 MTHFD2L NOXA1 CD101-AS1 ITGB5 ULBP2 NUP37 AF111167.1 SNORA13 RHOC ODAD3 MAGI1 UQCRQ GJA3 SNORD12C TLNRD1 MFN1 RASSF10 HERC4 AC026803.2 WDR37 ENSG00000259132 POLR2J4 ENSG00000224441 ETS2
MEX3C ENSG00000265916 ENSG00000276784 DECR1 MED25 PLXNA3 MPZL2 PTOV1 CCDC28B WASHC2C MIGA2 PER1 RPS28 CREM EEPD1 FKBPL ARVCF AGPS ADAT1 DOCK11 KCNIP2-AS1 GABPB1 CSNK2A2 ARHGEF10 SUSD4
MUC1 SEC14L2 MIR548AL ENSG00000225173 ADAMTS9 SEPTIN9 GCAT CUL3 DMKN ANAPC4 DLX4 WT1 MCRIP1 POLL SCAMP3 ENSG00000264772 HMX3 AMIGO2 CXCL2 AC087521.3 RTN3 RHBDD2 MTSS2 AL590787.1 AL161785.3
LRP3 AGPS-DT ABCB6 PARP16 SNX25 ENSG00000249599 CD63-AS1 CCDC38 DDX46 AL359764.1 ENSG00000176124 ZEB1-AS1 DISP3 VOPP1 CRLS1 NFE2L1-DT GAA PTPRD-AS1 AC022509.4 ACSS2 BICD1 ENSG00000282933 STX8 HSP90B1 TRAPPC14
LRRC17 GIT1 ARHGDIA GIN1 P2RX2 TCEA1 PTPN6 ENSG00000236153 ARPC4 FANCG WNT10B SRCAP MATCAP1 SNX10 RIMS3 SLC5A4-AS1 AC004895.1 CCT6A RGS19 RASA2 ACBD7 FHIP2B RNU6-92P EMBP1 ZNF630
EWSR1 LARP4B-DT TJP3 DOCK7-DT EIF3J-DT AL357033.3 TMEM187 FOXM1 DDX23 ENSG00000263020 ENSG00000204060 RAB8A XNDC1N RBPMS PNRC1 OARD1 TIMP2 CEP112 CFAP298-TCP10L QDPR ENSG00000256248 NSD3 MORF4L1 LRRC37A11P ZSWIM3
GPR6 GFI1 ISG20 B4GALNT3 ALG5 CLTB SMYD4 GCSH MECR SEZ6 LINC01703 SRR AL392046.1 SAT2 LINC02614 XPO5 AL592431.1 TYW1B ZNF212 ZNF805 ENSG00000253669 RGS16 SNTG2-AS1 TTLL5 SNAPC3
TUBA4A GMFG AC116351.2 OSMR ILRUN-AS1 CDH17 KDM5A UFL1 TBC1D10B RPL3 DZIP1L NRG2 CEP85L WWC2-AS2 DPF1 GATA4 RALY LMO2 EPHB2 PRDM11 KMT2B KLF13 SRGAP3 ENSG00000266013 BATF3
HOXA10-AS SMPD1 RBM42 CES2 MIR4530 HSD52 ATF7-NPFF AKTIP GPRC5A BDP1 SMG9 YAF2 POLDIP3 AC118755.2 CCM2 PLCXD1 CBX5 NDRG1 ODF2 HES6 CTDSP2 CKB RIMS2 ENSG00000223635 COQ8B
CSTB RARG STK24 BEX3 TRAJ7 MIR638 ABHD16A ENSG00000244649 AC092807.3 ENSG00000271888 S1PR1 LINC02210-CRHR1 PRMT1 DAD1 GLUD1 GALK2 ZNF417 ACTR5 LAMB3 INO80B-WBP1 LDAF1 CDC42BPA CCNT2 DNAH14 EIF4A2
TMEM267 ZSCAN10 DNM2 ALG11 MAP4K1-AS1 TADA2A AC107373.2 PPHLN1 ZNF594-DT STIMATE IK LUC7L2 BEND6 PACRGL HNRNPA0 LTBP4 ZNF608 ZNF696 ENSG00000229259 MIA3 SYNPO WDR73 RAB3IL1 HOOK2 NFIA
PRDX1 RPL23A SEC23A-AS1 TMEM164 GARNL3 DBNDD1 EML2 CYP2U1 NET1 SLC16A10 SIDT1 CSNK1G1 GORASP1 KLF6 NAB1 LSR ANKRD19P ISL2 FUBP1 HTR3A ATP6V0E2-AS1 SLC22A5 UST MDN1 RERE
ENSG00000267173 SEMA4D RSPH3 ENSG00000254483 ANP32B GATA6-AS1 C10orf53 ENSG00000278334 LMNB1 DYNLL2 ENSG00000276991 TTC39B PDIA6 TOMM40 NOL4 B3GALT9 PRSS8 FKBP10 PCBP4 ABCF2 ANKRD24 SPHK2 SGMS1 SRSF9 DDHD2
RASSF3-AS1 DBI DDN FKBP5 SLC33A1 ARPP19 EIF2S3 TOP1MT TTI2 NRP1 VPS13B TNFRSF21 SEPTIN11 TEAD1 PGD TMEM253 XRCC6 AC016738.1 ENSG00000243479 ATXN1 ALKBH3-AS1 FGD5-AS1 ENSG00000239332 OAZ1 HOXB-AS1
SLC35B2 PIGM TSEN34 GAPDH KLHL32 APOBEC3C MTNAP1 ALDOC CAMK2B STXBP5-AS1 IGDCC4 OCRL ZNF568 NQO2 RC3H2 SAR1A DCTN2 SLC16A14 TAFA2 TRIB3 LBR DEPDC4 CTNNA1 FRMD5 AC017083.1
LRP6 ECD AL049796.1 RUSC1 TIMMDC1 SMIM10 CHAF1A ZBTB8B HTR5A CDKN2A TSNARE1 SUCLG2-DT HDAC4-AS1 SLC22A11 RFX3 BIRC6 ZNF517 AMH LOC124900562 RNVU1-28 PEX3 MIR378D2HG ZNF205 NKAIN2 ENSG00000283403
P3H4 OSBP2 MFGE8 LOC105370532 NFKBID CYLD PHF3 TMEM53 IFRD1 RHOA GAL3ST1 FUNDC2 SRC TFRC RN7SK MICAL2 PPTC7 LTBP3 ENSG00000251396 RAB23 AC090844.2 BCAR3 ARL8B SLC41A1 TALDO1
HMG20B DTD2 ZNF513 PPP6R3 XRCC1 SDAD1P1 KIAA1328 FAM227B THBS3-AS1 LINC03009 TRAF4 STYX GGH RAB21 CNP EPS8 BPHL RAD18 LOC400622 KLF4 RASIP1 PPT2-EGFL8 MON1B HNRNPUL1 ZNF771
C1orf53 KCTD2 UTP3 HCRTR1 MAPK6-DT SPATA20 NRXN2 LMTK2 LIMA1 CCDC169 ENSG00000267395 NKTR ENSG00000277496 SLC39A10 PSMD6 PABPC1 ENSG00000276609 IQUB DGKA WDFY3 CABIN1 KRAS BASP1-AS1 ZFAND4 GFER
APPL2 ZNF382 MIGA1 TUBB ENSG00000260233 PIK3CD ZDHHC6 SPATS2 MAT2B GABARAP ZNF546 NCS1 SLC25A35 KIF18B MPRIP SFPQ PRKRIP1 FAM131A ENSG00000255663 PARP2 GFPT2 ZNF497 IFFO2 LOC107986277 DMC1
ECI2 EFHB PPP2R3C TOP3B ENSG00000256164 STARD10 PRSS35 AC098850.2 OR7E14P TMSB10 DBN1 CTBP2 NES EEF1AKMT3 TMEM184B DHRS4 GALT ZFP64 RRAGC-DT LAMA4 TIAM1-AS1 LOC124900193 THAP8 CENPS-CORT RHOG
SLC25A53 NCKAP5-AS2 ALKBH7 ZNF767P SPRED2 ROBO3 OSBPL1A ZSCAN5A ING1 APOBEC3D LIN7C TEDC2-AS1 CIRBP PRDM4 SLC39A1 WDCP SLC20A1 ATP5IF1 SMIM13 DYNLL2-DT MAP3K20 PCID2 ENSG00000267416 ZNF121 ENSG00000233825
ISY1-RAB43 AP4M1 AC104506.1 MTRF1 MISFA PEX11A MXI1 RBL2 BRD10 ACTL6B ESRRB MLLT3 HES4 MLLT10 RBM8A LINC01567 UBL4A RUVBL2 ENSG00000267552 ITGB1BP2 ENSG00000233058 FZD2 MRPS15 ZNF8 AC021188.1
SLC25A16 AUP1 IMPA2 CDC20B PRPF31 DNAJC28 ZNF572 GPBP1 SH3BP5 GALNT13 USP34 ATXN7L3 ZNF488 C12orf60 SNTG2 AC124067.2 KCNA2 SMARCD2 ENSG00000259349 SHC2 ADCY7 FYRD1 TXLNG SIX5 PLEKHB1
PRELID3A TLX1 RPGRIP1 SLC25A36 ENSG00000259080 ALPL ZKSCAN4 ENSG00000215838 TMEM97 MPG MIR1538 CACNG2 YBX3 CD82 MYD88 NUTF2 KCNB1 PAXIP1 CFAP96 TBCA MYO7A AC092295.1 RTEL1 AC012485.1 SDC1
KIF1B NKX2-2 ATAD2 EI24 RFK LINC02453 ENSG00000242073 CORO1C ENSG00000248121 ZMYM2 TANGO2 AP001330.4 GJA1 CPOX RAB11FIP5 CSNK1A1 RASA3 AC128687.2 BCORL1 NFKBIL1 LINC00473 NPM1 DMAP1 ICMT-DT LITAF
PDLIM5 PPM1K ENSG00000258325 APBA3 BRSK2 SNX12 CUX1 PKD1L2 TRIM26 ASB7 OAT TIAM1 KLHL5 MIR3188 DNAI4 SBNO1-AS1 ENSG00000115239 CLSPN HEATR6 MAPT SLC39A7 PDIA5 CAT SNHG5 INTS11
RRAGA FOXP4 IQGAP2 LINC01126 SPINT1-AS1 PCSK4 ZNF227 GLE1 RUSF1 UIMC1 ADAM19 DNAJA2-DT UBALD1 B4GALNT1 IGFL4 LOC100419928 LZTS3 LMNB1-DT TSNAXIP1 USP39 NPAT SLC35F1 RIPK4 LPGAT1 SHTN1
VAV2 SEC11C AF213884.3 SDK2 EXD3 CD274 STKLD1 PABPC4 PPM1D LINC01730 ATG7 PPP1R1C PARK7 STUB1 UBE2S BCL11B CEP95 TRAM1 HPSE KLHL7 ARHGEF37 PPT2 AASS KDM2A E2F7
ENSG00000272410 ENSG00000258748 KIAA0753 PFN2 AC027307.1 SH2D7 ENSG00000237126 USP11 NTAQ1 TADA3 SCO2 AP000347.2 ELOA TTC16 STX18-AS1 MIS12 TSSK3 ZBTB18 FPGT PCDH1 FBXL4 AXIN2 ZNF213-AS1 UCK1 BRD4
AKR7A2 AK6 SEC22C QSOX1 VCPKMT PIP4P2 TMEM191A IFNLR1 CDC23 ATL2 TMEM198 NDEL1 FGFR1OP2 SLC24A4 TSPAN14 ARL8A ENSG00000272692 HNRNPD GCNT1 HEY2 ENSG00000228393 MTMR4 BSCL2 SEMA3C CSAD
TMEM120A NBEAL2 KMT2D ALAS1 LINC01336 USP45 NOXO1 ENSG00000206120 CIMIP5 TRPM4 WDR91 VIRMA HEXIM2 AGBL3 AC009133.2 FAM222B PGK1 POLE3 FLNA AP000892.1 TM9SF1 SGSM2 CEP76 ENSG00000247699 TLK1
ENSG00000259827 TOM1L2 ENSG00000223725 ZNF507 SCRN2 IMPACT DYNLL1 AC022098.4 PCLAF STRIP2 BMP1 TSPAN15 C9orf50 RPLP1 HS6ST3 BROX HPS1 MTARC2 ZNF341 POU4F1 ADH5 ENSG00000278966 VCL TMEM74B VGF
VIPR2 ZSCAN5A-AS1 C17orf58 KCNC4-DT S100A2 ATP5F1E CELF2 TAF6L RNU5E-4P ENSG00000274430 ASXL1 NPPC STUB1-DT MBTPS1 FUBP3 ZNF711 MARCHF9 HMBS ELAPOR2 POLR1F ENSG00000250666 ENSG00000245156 IDH3G PDLIM2 ARHGAP18
MAD2L1 CA12 LPIN2 CAMTA2 PTPRG RRAGC HEXIM1 AC001226.1 KCND1 MED12 CCDC134 LMX1B-DT SPTY2D1 ENTPD4 SEC23A PTP4A1 MDM4 RBFOX2 EIF4E AC006504.7 CCND3 PRKCQ-AS1 HLA-DMA LINC01145 POU6F1
PTOV1-AS1 C6orf89 ITSN1 ITPKA DPY19L2P1 GEN1 MALT1 CCNA2 PPP1R12A STX6 MPDU1-AS1 KLHL17 ENSG00000282682 SPINT1 MSANTD2 STAU2 BLOC1S2 MADD LOXL1-AS1 DBP PLEC ENO2 AMOTL1 AP4S1 FGF19
PDE4B ENSG00000239969 AGL NOTCH2 ZGRF1 DNALI1 ZNF616 LRRC14 DENND2A ANKFY1 ENSG00000253390 KANSL2 AC003102.1 ZNF276 ARRDC3 PHF19 UQCRFS1-DT CDC42EP1 RGS10 C2orf72 WASHC3 MED29 COMMD6 HECTD1 MAP3K7
PPARG ALOX12B FLOT1 VDAC1 CAPNS1 ZNF625 PSME2 ZNF689 ENSG00000245910 CACFD1 CDC16 TMED10 CHLSN AC091212.1 CCDC102A LPGAT1-AS1 ALDH3A2 DBNDD2 ARPC5L BRAF HDHD5-AS1 ZYX PGM2 ZNF503 AC009163.7
POPDC3 NTRK1 SEPTIN10 AL139424.1 ATP6V0E2 THAP6 ZNF789 HERPUD2-AS1 ENSG00000163156 SRPX NLRP1 ARFGAP2 STEAP2 ENSG00000273184 BOLA3 SPRED3 AXL UQCC4 RNASET2 ENSG00000250339 PSPH ATP8B2 TMEM182 BEST1 ENSG00000258881
MT-TN PSMC2 STAG1-DT AIFM2 ZNF687 GLA UQCRC1 PHYHIP GIPC1 TRIP4 LOC107985532 AP002478.2 ERCC5 ZDHHC8 SETD4 ENSG00000260657 HAUS8 PTPN11 CLK3 EPC2 ENSG00000178882 GATAD2A FGFR4 CCDC183 SLC25A10
RPL26P8 SLC25A37 TSPAN5 C1GALT1C1 EPHB3 ANKRD20A5P CMPK1 TVP23B CCHCR1 PDPR TMEM45A DIS3L PPP1R13L ATAD3B LOC646012 PDXDC1 REV1 NCOA7 AC005837.4 CDC25B WDR45 PLPP5 PDP2 ACAP2 KYAT3
TLE5 JAZF1 PUSL1 INHBE PMEPA1 ENSG00000275645 ADAMTS17 DNAJC27-AS1 PPM1B CNR1 LOC124901355 SRGAP2C GAS1 NEMP1 TRIAP1 LINC00620 TMEM116 HARS2 IRX6 GFOD3P RHEB STIL ENSG00000267827 LNPEP CHST7
AATF AC078802.1 AC137630.3 RHOT1 ATP8B3 WBP4 PHC2 TASP1 FBXO10 PNCK ARFGEF2 PICK1 NPC1 RANBP1 IGF2R ZNF512 ZBTB9 ZNF56P USP22 MAP3K13 USP43 THAP4 UACA TMEM147-AS1 ZNF451
TLK2 ENSG00000249494 DOC2A EXTL2 CTSA SLC27A1 KLRG2 ENSG00000257155 LCOR COL1A1 IRF2BP2 CASKIN2 SNORA78 PUDP PDE4D TBL3 TPI1P2 BRMS1L AC006449.2 DVL3 RUNX2 VIM ENSG00000225511 ENSG00000229715 SNAP47
CXCL1 PSENEN HADHB DPH1 TSC22D1 ZC3H18 CAPS2 RFX5-AS1 LINC00933 TMEM70 CFAP119 SLC41A2 SCAF11 FRY METTL13 POLR2B AC010487.3 HIF1AN PDE7A SIX1 RPRD1A RNU6-430P TMEM105 DPH5 MIR760
MICA BMPR1A ENSG00000205622 AC079305.1 ENSG00000238045 ZNF19 BBS9 DENND10 FSTL3 KLHL21 CGB7 ZDHHC24 ATAD3A HPCAL1 ZNF706 SKIC2 IRX3 STOX2 TET1 RGMA LOC124902629 MED18 CAMK2N1 MYORG GPAM
IGFLR1 VAX2 SALL1 CNTRL ENSG00000228506 KIF2C SMG1P3 TDRP MAPK8IP1 LINC03126 DNM1L ENSG00000259088 TRAM2-AS1 ENPP1 PROSER3 PI4KA ZNF580 TVP23C-CDRT4 AC008403.3 CCDC110 PBK ENSG00000280194 NMT2 UBE2L3 MEN1
TOP2B TIMM44 SDHAF2 EOLA1 RNU1-6P ABCA2 TVP23C HDLBP AL356488.2 ENSG00000271002 CARM1 MIA2 ENSG00000227790 OSBPL9 VSIG10 GPHRB AC113398.2 NDUFS3 PARP6 RPRD2 ZNF133 TOP2A NDUFAF3 CORO1A U2SURP-AS1
MRPL57 SLC12A2-DT COL14A1 AP005264.1 ST3GAL6 PON2 WDR27 RDH10 ZNF189 INPPL1 ANP32E TMEM87B JARID2-AS1 NCAM1-AS2 ICE1 ICMT GRIPAP1 TOP3A SERPINE2 KIF18A TNPO1 NUP98 ALKBH3 FHAD1 ENSG00000276805
VPS35 POU3F1 PPP3CB-AS1 C19orf44 CUEDC2 STX18 TMEM186 SLC6A8 ENSG00000276185 PLEKHG2 PCK2 MVD ENSG00000214796 CARD8 ZMIZ1 RBM28 GRIK5 WWC1 PRKCD SNRK RDX CACNA2D3 FMN2 ARMCX3 NBR2
PTGR2 ENSG00000261202 HDAC5 AL133481.1 FAM174B PFKL CANX UTP25 VPS35L PTX3 DNAJC22 REL SETD5 NPHS1 HARS1 MCM8-AS1 MTRFR TEF SAXO1 ICA1L DORIP1 PRKCE HDGF GTF2F1 STX3
ENSG00000273062 ENSG00000274259 ZFTRAF1 ABLIM2 DET1 SEPTIN7 WARS1 MT-TA ZNF703 ENSG00000237980 DNAJC2 CACNA1H PINX1 TMEM179B ZNF74 AMACR SBNO1 CARD19 ST3GAL2 C6orf120 GNG12-AS1 INSR RPUSD1 ADAMTS6 TLE3
STAG1 C2orf15 PLK3 ADORA2A MCIDAS GTF2E2 ADPRM SMARCE1 AP001160.3 SMAD7 C11orf91 CLCNKA IRF2BP1 STON2 ENSG00000235647 SPG21 TBC1D8 TAMALIN HNRNPH2 PRRC1 SPRY2 PPP2R5B CCDC127 LINC02846 MGARP
AC099343.2 ENSG00000245904 LRRC71 MFSD11 LOX HCP5 RBM20 RNY4 TAF5L RPS27A INTS6-AS1 SCO1 VTI1A LOC124904795 ACADSB SFR1 ENSG00000247199 PIGX ZBED4 KCNQ1 ITGA8 PCM1 QKI SUN1 CHPF2
SNRPA1-DT ARHGAP45 ITGA9 ZNF16 CRK OTULIN DHRS13 TECPR2 PTCH2 PIERCE2 ZNF8-DT TFAP2C YARS1 SIK2 SLC6A6 MMP25 EIF4ENIF1 RSRC1 TLCD4-RWDD3 CALD1 MCRS1 GPRIN1 ZNF296 MRPS2 HUNK
GOLIM4 C3orf38 HERPUD2 PCSK7 FARS2 LIX1L-AS1 ZNF331 SGSM1 LOC124904048 ILK SREBF2 ENSG00000237276 EXT1 CCDC163 ENSG00000253320 CFAP74 PCF11 MAGIX FOXO1 SMIM22 FKBP8 ANKRD46 ZBTB49 EXOSC3 SLC29A2
SLC12A7 PEX39 VMP1 ENSG00000259700 TSEN54 PDP1 ORMDL3 SLC12A9 RALGDS IER2 TAF10 ZBTB40 MARVELD1 AC087623.2 DNAH11 ETNK2 ZNF836 LACTB2-AS1 TMEM91 FZD4-DT NEURL3 CT62 MTX3 CBLN3 BICDL1
UTRN HNRNPAB RN7SL346P PDZD7 HAUS4 INSIG2 LIN9 KRABD3 TNRC6C GMEB2 CLASP1 FBXL19 VCAN EMC4 NDUFA2 ZNF76 RNU1-5P GGT7 SENP1 ATP11A ZNF816 ENSG00000261459 TM7SF3 SH3PXD2A PDZD2
MAP2K2 LINC02709 PLIN5 KPNB1-DT CDC42SE1 SBK1 ANK2 PANK1-AS1 JMJD8 TRAF3IP2-AS1 SMCHD1 HDAC4 ATF7 CFAP298 PTPN21 MTCL3 ENSG00000225422 CLDN7 ENSG00000203363 CAMLG LOC124900256 ICE2 LAMTOR4 AZIN1 GSTCD
AP1S3 HPS6 CTNNBIP1 MBD2 NANOS3 GALE LOC100506235 ENSG00000249112 ENSG00000271335 CFAP20DC PRXL2C MSX1 RNF213-AS1 KCNK1 SCYL3 B3GAT1 ENSG00000283108 ZNF322 ZBTB44-DT MTND5P11 TSEN2 SLC66A3 ARPC3 ENSG00000227175 CDO1
TMEM232 WT1-AS ZDHHC1 ELF1 COPS4 ABL1 USF3 AAK1 PTCD1 MKRN1 DDX5 SLC2A6 ENSG00000259943 POLD4 ZFP30 PRR29 BICRA AK3 ENSG00000280040 CDCA7 ENSG00000223799 LLGL2 FAM222A SLC49A4 ENSG00000272645
RAVER2 ENSG00000267858 ITGA2B ENSG00000255921 NECTIN1 ZNF334 ZNF512B AP1B1 KCNJ12 AC068724.1 NAF1 SLC25A6 IRF9 SERTM1 OSTF1 AC009097.4 RPF2 PDS5A FGF14-AS2 URB2 KPNA1 ENSG00000249240 RAVER1 DERL3 ZFAND3-DT
LINC01970 ENSG00000280233 SAMTOR LOC124900430 LSM5 DHX38 SRSF10 NEK5 HMGCLL1 ENSG00000254791 MPST RSPRY1 QTGAL FZD1 NHS EPB41L1 AC139149.1 SLC25A51 COL5A1 LHX9 TTC9-DT NCOA2 SMOX PRKCZ-DT ENSG00000230992
ZDHHC13 SLC25A25 GOLGA1 AC138466.1 ABHD12 EBPL FAM120C IL15RA KCTD1 ENSG00000177337 SLC22A23 CXorf58 SLC46A1 TFPI2 ENSG00000186184 EXD2 LINC00339 ECI2-DT ENSG00000259171 FAM110C SLX9 ZNF10 FADS1 HNRNPR ATP6V1B1-AS1
PRKRA HDAC7 FGF13-AS1 PRR14L ODF2L MPP2 LARP1B IL4I1 AL928654.2 MID2 ABCD4 FLOT2 AC104985.2 MOAP1 SFXN2 ENSG00000165121 QNG1 FZD4 FRMD8 PLCXD2 CYP1B1 S1PR2 TBCC VCP ENSG00000272762
SDCCAG8 BCAT1 THRAP3 WHRN AFF1 SMCR8 RFTN1 LACTB TMSB4X PLCG1 ENSG00000241456 ZNF503-AS2 ENSG00000234695 BCAT2 DENND5A TSC22D1-AS1 GPKOW KCNMB4 SOWAHC DPY19L3 AC079313.2 FGF12 FGF14-IT1 RAB26 SYCE1L
DGUOK-AS1 GLT8D2 GPANK1 SUCO GOLM1 SUPT7L RBPJ ERG28 ENSG00000256825 LINC02044 ENSG00000272677 SNHG33 PEX12 ROM1 FPGS RUFY3 UBE4B PLD3 ZNF691-DT GNL1 AC083843.2 ENSG00000258592 AL158152.2 RAP2C-AS1 ATRNL1
TPR CNOT7 H3-3B ENSG00000239445 ID2-AS1 TRAF2 HAT1 PKN1 CRTC1 CHRNA5 PTMA TRA2B SLC4A1AP CZIB-DT KCNH4 LOC124902108 TRIM15 LPAR1 KIAA0930 ANK1 GPAT3 SHISA5 SCARNA2 DNAJB2 UBL7-DT
PDK2 CEP41 SLC9A6 LATS1 AP003419.2 UTS2B RBM15 FOXP2 ENSG00000223508 DOCK7 PRKAR1B ASH1L SACK1G ENSG00000245750 WWTR1-AS1 LSM14B HCFC1 RAB37 MT-RNR1 ZNF655 PRSS23 C1orf122 WNT9A IDI1 GBA1
POU2F1 NOP2 MHENCR DST PANX1 PRPF40A RAD54B LINC00629 ATP1A1 AL008635.1 CBLL1-AS1 ZNF385B SNORD54 RAPH1 ZKSCAN2 AC011445.2 MIDN MLXIP PPP1R3F NUDT18 GGPS1 GSEC POLG LSM2 FBXW4
ZNF25 FAM20A ACVR2B SAT1-DT RPL24 MSX2 ASB8 C19orf53 PRKCQ UNKL-AS1 AGO1 MAP4K4 ENSG00000258653 SLC12A2 CISD2 SYPL2 NAPRT MICU2 PSD3 PGBD1 RUFY2 BMP8B B9D1 XPO7 CLIC4
DNLZ RAB29 FAR1 CACTIN MIR4477A ENSG00000276418 NLGN2 RNF19A SEC1P TRMT2A PLEKHA7 WAC AGAP3 ENSG00000280303 NAA60 ELFN1-AS1 RCOR3 STX1A AMER1 Y_RNA LOC124904890 CDC42EP3 RPL35 BEX1 NSUN2
ADGRG6 ENSG00000196096 KLC1 ZDHHC17 AIDA MICU1 G2E3 IL17RA ADAM10 GPD2 GALNT2 ENSG00000203441 SMIM14 HOXA4 RESF1 NFKBIB HBP1 PKN2 ZNF234 FDX1 AC007405.3 SS18L2 TMEM41A ENSG00000225760 ENSG00000280032
MAFTRR LGI4 VLDLR-AS1 FOXD3 ARHGAP40 SPRY1 ENSG00000234233 HOXB2 SPART-AS1 GTF2A2 BAIAP2L1 LRRC8D MANSC1 VDAC3 ENSG00000272772 GPR180 CLCN2 SURF2 AC010761.2 EPS8L1 ANAPC16 VPS26A ARNT ZNF674-AS1 RLF
COPS7A ZNF180 BX284668.6 GGN OTULINL CEP131 KIAA1217 INTS13 CDK5R1 MUL1 AC114956.3 CENPS ENSG00000258655 PIN4 ZNF182 DHRS1 KDM1A ENSG00000231916 STARD9 PHYH CCDC28A ENSG00000229666 NBEA VIRMA-DT SNX7
LOC124904544 PJA1 LARP7 PARP12 RAD51 LOC105370024 SLC9A5 MRPL41 MRPL18 CEBPB DENR LOC105370947 KIF21A POU2F2 LZIC SLC71A3P SIL1 ZDHHC12 RNF149 NAGK AL360181.4 ADGRF3 KLKP1 CADPS2 ENSG00000272205
GDF11 RNF216 SNAP23 FGF13 ENSG00000232104 ENSG00000213888 MBD4 NR2C2 BMAL2 CABP1-DT TMX2 NKRF MAP3K4 ENSG00000249116 NPHP3 G6PD CDKL5 IL12A DUSP28 DAB1 NEPRO-AS1 YME1L1 NUP155 AL031710.2 IMMP2L
